1,4-alpha-glucan branching enzyme activity
Dictyostelium discoideum, Gene Ontology annotations

Catalysis of the transfer of a segment of a (1->4)-alpha-D-glucan chain to a primary hydroxyl group in a similar glucan chain.

Identifier: GO:0003844
Synonyms: 1,4-alpha-D-glucan:1,4-alpha-D-glucan 6-alpha-D-(1,4-alpha-D-glucano)-transferase activity; 1,4-glucan-6-(1,4-glucano)-transferase activity
Parent terms: is a hexosyltransferase activity
Aspect: molecular function
Evidence codes: IBA biological aspect of ancestor; IEA electronic annotation; ISS sequence or structural similarity

Genes annotated directly (1):
- glgB (1,4-alpha-glucan branching enzyme): enables, IEA; ISS; IBA
